Organism: Homo sapiens
Source: Probes & Drugs

Targets (16):
- GABRB2 (gamma-aminobutyric acid type A receptor subunit beta2): biochemical pActivity 6.75
- GABRA5 (gamma-aminobutyric acid type A receptor subunit alpha5): biochemical pActivity 6.75
- GABRA1 (gamma-aminobutyric acid type A receptor subunit alpha1): biochemical pActivity 6.75
- GABRA4 (gamma-aminobutyric acid type A receptor subunit alpha4): biochemical pActivity 6.75
- GABRE (gamma-aminobutyric acid type A receptor subunit epsilon): biochemical pActivity 6.75
- GABRA3 (gamma-aminobutyric acid type A receptor subunit alpha3): biochemical pActivity 6.75
- GABRB3 (gamma-aminobutyric acid type A receptor subunit beta3): biochemical pActivity 6.75
- GABRB1 (gamma-aminobutyric acid type A receptor subunit beta1): biochemical pActivity 6.75
- GABRG3 (gamma-aminobutyric acid type A receptor subunit gamma3): biochemical pActivity 6.75
- GABRG1 (gamma-aminobutyric acid type A receptor subunit gamma1): biochemical pActivity 6.75
- GABRD (gamma-aminobutyric acid type A receptor subunit delta): biochemical pActivity 6.75
- GABRA6 (gamma-aminobutyric acid type A receptor subunit alpha6): biochemical pActivity 6.75
- GABRG2 (gamma-aminobutyric acid type A receptor subunit gamma2): biochemical pActivity 6.75
- GABRQ (gamma-aminobutyric acid type A receptor subunit theta): biochemical pActivity 6.75
- GABRA2 (gamma-aminobutyric acid type A receptor subunit alpha2): biochemical pActivity 6.75
- GABRP (gamma-aminobutyric acid type A receptor subunit pi): biochemical pActivity 6.75

Compound: PD182899
